Organism: Candida tropicalis MYA-3404
Source: Gene Ontology annotations
Aspect: biological process
Evidence codes: IEA electronic annotation

Genes annotated directly (2):
- APA2 (bifunctional AP-4-A phosphorylase/ADP sulfurylase): acts upstream of or within, IEA
- ISN1 (IMP 5'-nucleotidase): acts upstream of or within, IEA

Further genes annotated to more specific terms (77):
ADE1 ADE12 ADE13 ADE17 ADE2 ADE5,7 ADE6 ADE8 ATP1 ATP16 ATP2 ATP20 ATP3 ATP4 ATP5 ATP7 CCC2 CDC19 CDC21 CRP1 CTRG_00007 CTRG_00218 CTRG_00387 CTRG_01044 CTRG_01184
CTRG_01244 CTRG_01398 CTRG_01783 CTRG_01784 CTRG_02053 CTRG_02095 CTRG_02249 CTRG_03162 CTRG_03468 CTRG_03983 CTRG_04184 CTRG_04268 CTRG_04858 CTRG_04945 CTRG_04987 CTRG_04991 CTRG_05248 CYR1 DFR1 DUT1 ENA2 ENO1 FBA1 GLK1 GND1
GPM1 GPM2 GUA1 GUK1 HPD1 NPT1 PDA1 PDE1 PFK1 PFK2 PGI1 PGK1 PMA1 PMR1 PNC1 POS5 PRS1 PRS5 RKI1 SOL3 TAL1 TFP1 URA1 URA3 URA7
VMA2 YNK1

GO term: nucleotide metabolic process
The chemical reactions and pathways involving a nucleotide, a nucleoside that is esterified with (ortho)phosphate or an oligophosphate at any hydroxyl group on the glycose moiety; may be mono-, di- or triphosphate; this definition includes cyclic nucleotides (nucleoside cyclic phosphates).
Identifier: GO:0009117
Synonyms: nucleotide metabolism
Parent terms: is a nucleoside phosphate metabolic process
Child terms with annotated genes: purine nucleotide metabolic process (63); pyrimidine nucleotide metabolic process (7); nucleotide biosynthetic process (52); nucleotide catabolic process (14); cyclic nucleotide metabolic process (2); ribonucleotide metabolic process (46); 2'-deoxyribonucleotide metabolic process (3); nicotinamide nucleotide metabolic process (27)
